microRNA set: response to denervation involved in regulation of muscle adaptation (GO:0014894)
Species: Mus musculus
Database: miEAA, GO Annotations indirect mature

microRNAs (13):
mmu-miR-10a-5p, mmu-miR-133a-3p, mmu-miR-140-5p, mmu-miR-155-5p, mmu-miR-1a-3p, mmu-miR-206-3p, mmu-miR-22-3p, mmu-miR-24-3p, mmu-miR-29a-3p, mmu-miR-29b-3p, mmu-miR-29c-3p, mmu-miR-3098-5p, mmu-miR-384-3p
